Set: Leukocyte Cell-Cell Adhesion (GO:0007159)
Species: Homo sapiens
Database: Enrichr library GO Biological Process 2026
Set type: genes annotated to a Gene Ontology biological process
Resource: http://www.geneontology.org/

Genes (39):
APOA4 CALCA CCL5 CD177 CD209 CD40LG CERCAM CLEC4M CLECL1 EZR F11R FERMT3 GFUS GPR35 ICAM1 ICAM2 ICAM3 ICAM4 ITGA4 ITGAL ITGAM ITGAX ITGB1 ITGB2 JAM2
LRG1 MSN NT5E OLR1 PECAM1 ROCK1 SELE SELL SELP SEMA4D SYK TNIP1 UMOD VCAM1
